microRNA set: filamin binding (GO:0031005)
Species: Rattus norvegicus
Database: miEAA, GO Annotations indirect mature

microRNAs (2):
rno-miR-146a-5p, rno-miR-29a-3p
